# hypointensity of cerebral white matter on mri

Organism: Homo sapiens
Source: Harmonizome dataset GWASdb SNP-Phenotype Associations
Set type: phenotype
Association: gene-phenotype associations by manual GWAS curation
Measurement: genetic association by data aggregation from genome-wide association and other genetic association studies

A darker than expected signal on magnetic resonance imaging emanating from the cerebral white matter. (Human Phenotype Ontology, HP_0007103)

Genes (57):
- TRIM65 (tripartite motif containing 65)
- TRIM47 (tripartite motif containing 47)
- WBP2 (WW domain binding protein 2)
- PDCD11 (programmed cell death 11)
- FBF1 (Fas binding factor 1)
- MRPL38 (mitochondrial ribosomal protein L38)
- NT5C2 (5'-nucleotidase, cytosolic II)
- PMF1 (polyamine modulated factor 1)
- UNC13D (unc-13 homolog D)
- COL25A1 (collagen type XXV alpha 1 chain)
- MTHFD1 (methylenetetrahydrofolate dehydrogenase, cyclohydrolase and formyltetrahydrofolate synthetase 1)
- PTGDR (prostaglandin D2 receptor)
- ACOX1 (acyl-CoA oxidase 1)
- CALHM1 (calcium homeostasis modulator 1)
- AMZ2P1 (AMZ2 pseudogene 1)
- PRDM16 (PR/SET domain 16)
- TRPM1 (transient receptor potential cation channel subfamily M member 1)
- PPP1R36 (protein phosphatase 1 regulatory subunit 36)
- CNNM2 (cyclin and CBS domain divalent metal cation transport mediator 2)
- CHL1 (cell adhesion molecule L1 like)
- SETBP1 (SET binding protein 1)
- LEPROTL1 (leptin receptor overlapping transcript like 1)
- FOXP2 (forkhead box P2)
- XPNPEP1 (X-prolyl aminopeptidase 1)
- CNTNAP2 (contactin associated protein 2)
- PITRM1 (pitrilysin metallopeptidase 1)
- IGSF21 (immunoglobin superfamily member 21)
- KIRREL3 (kirre like nephrin family adhesion molecule 3)
- LOC285692
- DHX57 (DExH-box helicase 57)
- GEMIN6 (gem nuclear organelle associated protein 6)
- MAP3K1 (mitogen-activated protein kinase kinase kinase 1)
- APBB2 (amyloid beta precursor protein binding family B member 2)
- GNG12 (G protein subunit gamma 12)
- SLC25A44 (solute carrier family 25 member 44)
- ICA1L (islet cell autoantigen 1 like)
- GNA13 (G protein subunit alpha 13)
- KCNK2 (potassium two pore domain channel subfamily K member 2)
- NCOA2 (nuclear receptor coactivator 2)
- GMDS (GDP-mannose 4,6-dehydratase)
- PPM1H (protein phosphatase, Mg2+/Mn2+ dependent 1H)
- CALCRL (calcitonin receptor like receptor)
- FHOD3 (formin homology 2 domain containing 3)
- PTPRZ1 (protein tyrosine phosphatase receptor type Z1)
- PCGF6 (polycomb group ring finger 6)
- MYO6 (myosin VI)
- PRKAB1 (protein kinase AMP-activated non-catalytic subunit beta 1)
- COLGALT2 (collagen beta(1-O)galactosyltransferase 2)
- SH3PXD2A (SH3 and PX domains 2A)
- CARF (calcium responsive transcription factor)
- SRSF7 (serine and arginine rich splicing factor 7)
- LRRTM4 (leucine rich repeat transmembrane neuronal 4)
- AK9 (adenylate kinase 9)
- EFEMP1 (EGF-like fibulin extracellular matrix protein 1)
- GALM (galactose mutarotase)
- WASF3 (WASP family member 3)
- RHBDD1 (rhomboid domain containing 1)

Link: http://jjwanglab.org/gwasdb/gwasdb2/gwasdb2/go_trait/HP:0007103
